Organism: Homo sapiens
Source: Harmonizome dataset InterPro Predicted Protein Domain Annotations
Set type: protein domain
Association: protein-protein domain associations by sequence similarity to domain signatures
Measurement: association by computational motif search

Genes (11):
- GARNL3 (GTPase activating Rap/RanGAP domain like 3)
- RALGAPA1 (Ral GTPase activating protein catalytic subunit alpha 1)
- RALGAPA2 (Ral GTPase activating protein catalytic subunit alpha 2)
- RALGAPB (Ral GTPase activating protein non-catalytic subunit beta)
- RAP1GAP (RAP1 GTPase activating protein)
- RAP1GAP2 (RAP1 GTPase activating protein 2)
- SIPA1 (signal-induced proliferation-associated 1)
- SIPA1L1 (signal induced proliferation associated 1 like 1)
- SIPA1L2 (signal induced proliferation associated 1 like 2)
- SIPA1L3 (signal induced proliferation associated 1 like 3)
- TSC2 (TSC complex subunit 2)

Set: Rap GTPase activating protein domain
Link: https://www.ebi.ac.uk/interpro/entry/IPR000331
